# PMC10910758__F7

Organism: Homo sapiens
Source: Harmonizome dataset PFOCR Pathway Figure Associations 2024
Set type: pathway
Association: protein-pathway associations extracted from figures in published literature
Measurement: association by literature curation

Therapeutics of endochondral ossification and FOP targeting NFKB signalling (Pathway Figure Optical Character Recognition, )

Genes (12):
- SIRT1 (sirtuin 1)
- SOX9 (SRY-box transcription factor 9)
- TLR4 (toll like receptor 4)
- MSC (musculin)
- SMAD5 (SMAD family member 5)
- RELA (RELA proto-oncogene, NF-kB subunit)
- ACVR1 (activin A receptor type 1)
- RUNX2 (RUNX family transcription factor 2)
- SMAD1 (SMAD family member 1)
- ID1 (inhibitor of DNA binding 1)
- HMGB1 (high mobility group box 1)
- SMAD9 (SMAD family member 9)

Study: PMC10910758
Link: https://pfocr.wikipathways.org/figures/PMC10910758__F7.html
